PHF10
Homo sapiens, Harmonizome dataset Pathway Commons Protein-Protein Interactions

PHD finger protein 10. This gene contains a predicted ORF that encodes a protein with two zinc finger domains. The function of the encoded protein is not known. Sequence analysis suggests that multiple alternatively spliced transcript variants are derived from this gene but the full-length nature of only two of them is known. These two splice variants encode different isoforms. A pseudogene for this gene is located on Xq28. [provided by RefSeq, Jul 2008] (NCBI Entrez Gene Database, 55274)

Link: http://www.ncbi.nlm.nih.gov/gene/55274
Set type: interacting protein
Association: protein-protein associations from low-throughput or high-throughput protein-protein interaction data
Measurement: association by data aggregation

Genes (30):
- ACTL6A (actin like 6A)
- APLP1 (amyloid beta precursor like protein 1)
- ARID1A (AT-rich interaction domain 1A)
- ARID1B (AT-rich interaction domain 1B)
- ARID2 (AT-rich interaction domain 2)
- BCL7A (BAF chromatin remodeling complex subunit BCL7A)
- BCL7B (BAF chromatin remodeling complex subunit BCL7B)
- BRD7 (bromodomain containing 7)
- CELSR2 (cadherin EGF LAG seven-pass G-type receptor 2)
- DPF2 (double PHD fingers 2)
- L3MBTL2 (L3MBTL histone methyl-lysine binding protein 2)
- LIG4 (DNA ligase 4)
- NFKB1 (nuclear factor kappa B subunit 1)
- RELA (RELA proto-oncogene, NF-kB subunit)
- SETDB1 (SET domain bifurcated histone lysine methyltransferase 1)
- SMARCA2 (SWI/SNF related BAF chromatin remodeling complex subunit ATPase 2)
- SMARCA4 (SWI/SNF related BAF chromatin remodeling complex subunit ATPase 4)
- SMARCB1 (SWI/SNF related BAF chromatin remodeling complex subunit B1)
- SMARCC1 (SWI/SNF related BAF chromatin remodeling complex subunit C1)
- SMARCC2 (SWI/SNF related BAF chromatin remodeling complex subunit C2)
- SMARCD1 (SWI/SNF related BAF chromatin remodeling complex subunit D1)
- SMARCD2 (SWI/SNF related BAF chromatin remodeling complex subunit D2)
- SMARCE1 (SWI/SNF related BAF chromatin remodeling complex subunit E1)
- SS18 (SS18 subunit of BAF chromatin remodeling complex)
- STAM2 (signal transducing adaptor molecule 2)
- SUMO2 (small ubiquitin like modifier 2)
- UBC (ubiquitin C)
- UNC119 (unc-119 lipid binding chaperone)
- UTP14A (UTP14A small subunit processome component)
- VAV2 (vav guanine nucleotide exchange factor 2)
